Transcription factor: POU5F1B (POU class 5 homeobox 1B)
Species: Homo sapiens
Database: ChEA3 tissue library, muscle
Content: genes co-expressed with the factor in samples of this tissue

Co-expressed genes (300):
LGSN, CIMIP5, ZNF99, HRH4, BEND2, ASZ1, SNTN, SLC36A3, RP11-566K19.12, TDRD12, TTC16, CTRC, DMBT1L1, TMPRSS12, RP11-15G8.1, SLC12A1, GLRA3, CYP2B7P, SEC14L6, RNF222, PRR27, PDCD6IPP2, GYG2P1, IAPP, RP11-483G21.3,
EPS15P1, CTB-134H23.3, CFAP221, CLNK, POLN, FCRL2, CDC20B, FUT9, RP11-290L7.5, RP11-402K9.1, DOCK8-AS1, CNGB1, MRPS17P1, GTF2IP7, PLEKHS1, LINC03042, SPMIP5, IRGM, LRRD1, CFAP74, KCNG4, TBC1D27P, RP11-77H9.1, ACTG1P9, NOX5,
ZNF321P, TMPRSS11B, LINC02898, RP11-586D19.1, OR7E94P, ZBTB8B, ARL11, RIPPLY3, MORN3, AQP6, ADH4, TMPRSS11BNL, DNAH9, HOATZ, TTYH1, CYP4F8, ANKRD62, OR4A14P, GLIPR1L2, HTN3, RP11-574M7.1, HSP90AB7P, NPFFR1, AP005901.1, CTC-539A10.7,
NEK5, BCORP1, RP5-1000K24.2, KIR3DX1, HTRA4, ACBD7, KIF6, SYCP1, SDR42E1, SEC14L4, FRRS1L, PRR19, MACROD2, ZNF713, SIGLEC10, SHC4, XKR9, KLRK1, EYS, VWA5B1, BNIP3P28, NWD1, MYO3B, SACK1F, SLC28A2,
ITK, LRRC74B, FBXO27, CRX, TSLIG3C, CRYBB2P1, SLCO1A2, AC073065.3, CCR4, RP11-153M7.3, RP11-47I22.4, NANOG, SPIRE2, HERC2P5, ZNF665, ZNF675, HERC2P8, ZKSCAN3, STK31, UGT1A1, SPN, ACOXL, NLRP12, GSG1, KCNV1,
RP5-1063M23.3, FAM221A, AP1S3, HAMP, DDX25, TTC6, EPPIN, SCART1, ZNF826P, TSPAN10, PPP5D1P, ZNF829, ZNF66, DNAH7, RP11-153I24.5, CDKL5, OR10C1, CA5A, LCN15, G6PC1, POTEH, MAP3K15, PCDHA4, STRC, SLC9A4,
SLC4A8, HSD17B2, NME7, SLFN12L, SLC44A3-AS1, SCLY, C2orf81, WHAMMP3, IQANK1, GNRHR2, POTEI, DISP2, TCTN1, ATP8B3, LDHAL6CP, SWSAP1, ILDR1, RP11-749H20.3, ANKRD30B, CFAP97D1, PRLHR, ANKRD36BP2, RP11-52B19.10, ASMT, ZNF169,
ERICH3, AP002962.1, HELB, SPC25, BORCS8, TCAF2, BNIPL, RP11-820K3.3, EFCAB6, GRAMD4P3, C4orf36, HTN1, PLPP2, CFAP107, SPP2, ODF2L, SLC25A53, SEPTIN14, TERB1, STMND1, HYKK, HERC2P4, HINFP, UGT8, CATSPERB,
RP11-111M22.2, KLRD1, CD28, SSTR2, AC016712.1, ZNF347, IZUMO1, HTR3B, RP11-526A4.1, SPATA6L, LRRC57, TMEM212, CCDC122, ZNF382, ZNF670-ZNF695, ASB3, PARP15, ZNF430, GOLGA6L22, DRAXIN, GSTO2, ARHGAP15, ANKS4B, RP11-331G2.6, XKR4,
ZDHHC15, SPATA21, MCF2L2, CFAP20DC, CCDC30, OR2J1, AC019109.1, RILPL2, FTO, SAG, CFAP54, ZNF8, PRAM1, SLC35E3, ADAM29, CHST6, ORC4, MGAT4C, FSIP2, CTCFL, KCNJ15, XRCC2, CFAP92, PAAF1, GNG4,
LCLAT1, BCAS4, GUSBP5, ZNF793, ZNF429, INTU, FAM106A, MORC4, ZFP42, TOGARAM2, KYNU, LY9, VSX1, HNF4GP1, SERPINB10, CEP43, WDPCP, ADAM3A, DGKB, ZC3H11D, TBC1D8B, CYSLTR1, MAB21L3, SULT1B1, MIPOL1,
KPNA5, TMEM105, ASTN2, SHISA9, BLOC1S6, ZNF101, ZSCAN30, AC073333.1, MMS22L, FAM228B, FRK, OPHN1, ATP9B, TRMT9B, CFAP69, DNAAF6, ZNF493, KIAA1328, TMEM45A, FAM241A, C12orf76, NAALADL2, NIBAN3, SMIM31, AC008132.13
